Ferroptosis drivers, FerrDb: gene and evidence
Organism: Homo sapiens

SLC25A37: We identified IRP1 and Mfrn1 as tumor suppressors by inducing ferroptosis in HCC cells [SLC25A37 promotes Ferroptosis; validated; PMID 35121990]
MIR21: Then, upregulated miR-21-3p was proved to facilitate IFN-γ-mediated ferroptosis by potentiating lipid peroxidation [MIR21 promotes TXNRD1, TXNRD1 promotes Ferroptosis; validated; PMID 35738798]
MIR494: MiR-494-3p Promotes Erastin-Induced Ferroptosis by Targeting REST to Activate the Interplay between SP1 and ACSL4 in Parkinson's Disease [MIR494 inhibits REST, REST inhibits SP1, SP1 promotes ACSL4, ACSL4 promotes Ferroptosis; validated; PMID 35936219]
GMFB: Extracellular GMFB induces ferroptosis in RPE cells [GMFB promotes ACSL4, ACSL4 promotes Ferroptosis; validated; PMID 35325805]
ATXN8OS: Long non-coding RNA ATXN8OS promotes ferroptosis and inhibits the temozolomide-resistance of gliomas through the ADAR/GLS2 pathway [ATXN8OS promotes (ADAR/GLS2), (ADAR/GLS2) promotes Ferroptosis; validated; PMID 35460867]
PCDHB14: PCDHB14 promotes ferroptosis to inhibit SLC7A11 expression [PCDHB14 inhibits SLC7A11, SLC7A11 inhibits Ferroptosis; validated; PMID 35688944]
KDM1A: Suppression of LSD1 Decreased the expression of TLR4/NOX4 pathway, ferroptosis and oxidative stress in vitro [KDM1A promotes (TLR4/NOX4), (TLR4/NOX4) promotes Ferroptosis; validated; PMID 35775122] LSD1 inhibition by tranylcypromine hydrochloride reduces alkali burn-induced corneal neovascularization and ferroptosis by suppressing HIF-1α pathway [KDM1A promotes Ferroptosis; validated; PMID 39130627]
SSBP1: SSBP1 drives high fructose-induced glomerular podocyte ferroptosis via activating DNA-PK/p53 pathway [SSBP1 promotes DNA-PK, DNA-PK promotes p53, p53 promotes Ferroptosis; validated; PMID 35390676]
MIR4735: MicroRNA-4735-3p Facilitates Ferroptosis in Clear Cell Renal Cell Carcinoma by Targeting SLC40A1 [MIR4735 inhibits SLC40A1, SLC40A1 inhibits Ferroptosis; validated; PMID 35646516]
MIR338: A novel miR-338-3p/SLC1A5 axis reprograms retinal pigment epithelium to increases its resistance to high glucose-induced cell ferroptosis. Next, the miR-338-3p inhibitor and SLC1A5 overexpression vectors were delivered into the RPE cells, and the following gain- and loss-of-function experiments validated that both miR-338-3p ablation and SLC1A5 upregulation abrogated the regulating effects of high glucose on cell proliferation, viability, ferroptosis and ROS production in RPE cells [MIR338 inhibits SLC1A5, SLC1A5 inhibits Ferroptosis; deduced; PMID 35320491]
USP14: Inhibition of USP14 suppresses ferroptosis and inflammation in LPS-induced goat mammary epithelial cells through ubiquitylating the IL-6 protein [USP14 promotes IL-6, IL-6 promotes Ferroptosis; validated; PMID 35549778] Inhibition of USP14 Suppresses ROS-dependent Ferroptosis and Alleviates Renal Ischemia/Reperfusion Injury [USP14 promotes Ferroptosis; validated; PMID 36255562]
CircEXOC5: CircEXOC5 aggravated ferroptosis in septic cells by regulating the PTBP1/ACSL4 axis [CircEXOC5 promotes (PTBP1/ACSL4), (PTBP1/ACSL4) promotes Ferroptosis; validated; PMID 35709678]
COMMD10: COMMD10 induces ferroptosis to enhance radiosensitivity of HCC [COMMD10 inhibits HIF1α, HIF1α promotes SLC7A11, SLC7A11 inhibits Ferroptosis; validated; PMID 35101526]
CD74: T2D evoked overt ferroptosis (decreased levels of GPx4 and SLC7A11 along with lower GSH-GSSG ratio), the effect of which was nullified by CD74 ablation (Fig. 7j-l) [CD74 promotes Ferroptosis; validated; PMID 35033649]
SND1: The RNA-binding protein SND1 promotes the degradation of GPX4 by destabilizing the HSPA5 mRNA and suppressing HSPA5 expression, promoting ferroptosis in osteoarthritis chondrocytes [SND1 inhibits HSPA5, HSPA5 promotes GPX4, GPX4 inhibits Ferroptosis; validated; PMID 35320827]
NUP62: P62 overexpression facilitates ferroptosis and inhibits SLC7A11 expression in p53 mutant GBM, while attenuates ferroptosis and promotes SLC7A11 expression in p53 wild-type GBM [NUP62 inhibits SLC7A11, SLC7A11 inhibits Ferroptosis; validated; PMID 35216629]
FTH1: De-O-GlcNAcylation of FTH at S179 promotes its interaction with NCOA4 and activates ferroptosis [FTH1 promotes NCOA4, NCOA4 promotes Ferroptosis; validated; PMID 35504898]
PER1: PER1 promotes ferroptosis in OSCC cells [PER1 inhibits HIF1A, HIF1A inhibits Ferroptosis; validated; PMID 35134674] This study demonstrates that the rhythm gene PER1 promotes ferroptosis and dysfunctional lipid metabolism in granulosa cells in PCOS by inhibiting SREBF2/ALOX15 signaling [PER1 inhibits (SREBF2/ALOX15), (SREBF2/ALOX15) inhibits Ferroptosis; validated; PMID 38653359]
RND1: Rho family GTPase 1 (RND1), a novel regulator of p53, enhances ferroptosis in glioblastoma [RND1 inhibits SLC7A11, SLC7A11 inhibits Ferroptosis, RND1 promotes P53, P53 promotes Ferroptosis; validated; PMID 35505371]
lncAABR07025387.1: These findings suggest that, mechanistically, lncAABR07025387.1 negatively regulates miR-205 expression and subsequently upregulates ACSL4-mediated ferroptosis [lncAABR07025387.1 inhibits miR-205, miR-205 inhibits ACSL4, ACSL4 promotes Ferroptosis; validated; PMID 35186915]
SIRT6: SIRT6 promotes ferroptosis and attenuates glycolysis in pancreatic cancer through regulation of the NF-κB pathway [SIRT6 promotes NF-κB, NF-κB promotes Ferroptosis; validated; PMID 35837046] We found that overexpression of SIRT6 significantly increased the sensitivity of cells to ferroptosis, whereas knockout of SIRT6 promoted resistance to ferroptosis [SIRT6 promotes NCOA4, NCOA4 promotes Ferroptosis; validated; PMID 36895980]
MIR378A: In addition, the level of lipid ROS decreased and the level of GSH increased following miR-378a-5p inhibition (Fig. 5G and H). These data indicate that miR-378a-3p regulates Pb-induced ferroptosis in HT22 cells by targeting SLC7A11 [MIR378A inhibits SLC7A11, SLC7A11 inhibits Ferroptosis; screened; PMID 35588615]
circLMO1: CircLMO1 promoted cervical cancer cell ferroptosis through up-regulating ACSL4 expression [circLMO1 inhibits miR-4291, miR-4291 inhibits ACSL4, ACSL4 promotes Ferroptosis; validated; PMID 35321435]
MIR144: The up-regulation of miR-144-3p suppressed USP22/SIRT1 to induce ferroptosis, which causes pancreatic β cells dysfunction, thereby promoting T2DM development [MIR144 inhibits (USP22/SIRT1), (USP22/SIRT1) inhibits Ferroptosis; validated; PMID 35761309] Taken together, these data suggest that overexpression of miR-144-3p blocks the inhibition of UTI on LPS-induced ferroptosis [MIR144 inhibits SLC7A11, SLC7A11 inhibits Ferroptosis; validated; PMID 37819479] Overexpression of miR-144-3p can promote ferroptosis, reduce the survival ability of OS cells, and prevent the progression of OS [MIR144 inhibits ZEB1, ZEB1 inhibits Ferroptosis; validated; PMID 37461104]
RAPGEF3: Epac1 silencing or pharmacological inhibition protects against erastin-induced ferroptosis [RAPGEF3 promotes Ferroptosis; validated; PMID 35204198]
